# endothelial cell proliferation

Organism: Homo sapiens
Source: Gene Ontology annotations
Aspect: biological process
Evidence codes: IBA biological aspect of ancestor; IDA direct assay; IEA electronic annotation; IMP mutant phenotype; ISS sequence or structural similarity; TAS traceable author statement

The multiplication or reproduction of endothelial cells, resulting in the expansion of a cell population. Endothelial cells are thin flattened cells which line the inside surfaces of body cavities, blood vessels, and lymph vessels, making up the endothelium.

Genes annotated directly (16):
- BMPR2 (bone morphogenetic protein receptor type 2): involved in, IMP PMID:25187962
- CALCA (calcitonin related polypeptide alpha): involved in, IDA PMID:17267696
- CD34 (CD34 molecule): involved in, IDA (occurs in endothelial cell of umbilical vein) PMID:21835908
- DLG1 (discs large MAGUK scaffold protein 1): involved in, IDA PMID:14699157
- ERN1 (endoplasmic reticulum to nucleus signaling 1): involved in, IDA PMID:23529610
- HMGB1 (high mobility group box 1): involved in, IEA
- HMOX1 (heme oxygenase 1): involved in, TAS PMID:12239590
- LOXL2 (lysyl oxidase like 2): involved in, IMP PMID:21835952
- MMP14 (matrix metallopeptidase 14): involved in, IEA
- NOX5 (NADPH oxidase 5): involved in, IDA PMID:17275676
- PRKX (protein kinase cAMP-dependent X-linked catalytic subunit): involved in, IMP PMID:21684272; IEA
- PROK1 (prokineticin 1): involved in, IBA
- PROK2 (prokineticin 2): involved in, IDA (occurs in capillary endothelial cell) PMID:12604792; IBA
- TEK (TEK receptor tyrosine kinase): involved in, ISS; IBA
- THAP1 (THAP domain containing 1): involved in, IMP PMID:17003378
- XBP1 (X-box binding protein 1): involved in, IDA PMID:23529610

Shown not to apply (1):
- ANGPT4 (angiopoietin 4): involved in, IDA PMID:10025962

Further genes annotated to more specific terms (7):
BMPER NRARP ACVRL1 TGFBR1 ITGB1BP1 BMP4 SEMA5A

Identifier: GO:0001935
Parent terms: is a epithelial cell proliferation
Child terms with annotated genes: blood vessel endothelial cell proliferation involved in sprouting angiogenesis (6); vascular endothelial cell proliferation (1)
